Organism: Arabidopsis thaliana
Source: Gene Ontology annotations
Aspect: cellular component
Evidence codes: IEA electronic annotation

Genes annotated directly: part of, IEA (7):
- RRP45a (ribonuclease PH45A)
- AT1G60080 (3'-5'-exoribonuclease family protein)
- AT4G32175 (PNAS-3-like protein)
- RRP4 (ribosomal RNA processing 4)
- CER7 (3'-5'-exoribonuclease family protein)
- AT2G25355 (PNAS-3-like protein)
- AT5G38890 (Nucleic acid-binding, OB-fold-like protein)

Further genes annotated to more specific terms (8):
- AT5G35910 (Polynucleotidyl transferase, ribonuclease H fold protein with HRDC domain-containing protein)
- EMB2763 (ribonuclease II family protein)
- RRP41L (3'-5'-exoribonuclease family protein)
- AT2G32415 (Polynucleotidyl transferase, ribonuclease H fold protein with HRDC domain-containing protein)
- AT2G07110
- AT1G54440 (Polynucleotidyl transferase, ribonuclease H fold protein with HRDC domain-containing protein)
- AT3G46210 (Ribosomal protein S5 domain 2-like superfamily protein)
- RRP41 (3'-5'-exoribonuclease family protein)

GO term: exosome (RNase complex)
A ribonuclease complex that has 3-prime to 5-prime exoribonuclease activity and possibly endoribonuclease activity, producing 5-prime-phosphomonoesters. Participates in a multitude of cellular RNA processing and degradation events preventing nuclear export and/or translation of aberrant RNAs. Restricted to processing linear and circular single-stranded RNAs (ssRNA) only. RNAs with complex secondary structures may have to be unwound or pre-processed by co-factors prior to entering the complex, esp if the 3-prime end is structured.
Identifier: GO:0000178
Synonyms: exosome (ribonucleasease complex); exosome multienzyme ribonuclease complex
Parent terms: is a exoribonuclease complex; part of intracellular anatomical structure
Child terms with annotated genes: nuclear exosome (RNase complex) (12); cytoplasmic exosome (RNase complex) (9)
